Organism: Homo sapiens
Source: Harmonizome dataset CCLE Cell Line Gene CNV Profiles
Set type: cell line
Association: gene-cell line associations by copy number variation of gene across cell lines
Measurement: copy number variation by microarray

High copy number (614):
ZBTB40, PLXDC2, DTWD2, GRAMD2B, CEP120, PHAX, HSD17B4, SNCAIP-AS3, FAM170A, SPMIP10, PPIC, ZNF474, ALDH7A1, LOC100505841, PRDM6, SNCAIP, CSNK1G3, SRFBP1, SNX24, C5orf63, MARCHF3, PRRC1, CTXN3, LMNB1, TNFAIP8,
PRR16, FTMT, DMXL1, MEGF10, FBN2, PDIK1L, ZNF799, ZNF709, ZNF443, ZNF564, LOC646471, SELENON, MTFR1L, PAQR7, AUNIP, MIR3917, TRIM63, SLC30A2, LDLRAP1, STMN1, EXTL1, PAFAH2, MAN1C1, MACO1, SYF2,
RHCE, SNX2, ZNF791, SNORD41, FBXW9, MAN2B1, DHPS, WDR83OS, WDR83, JUNB, TNPO2, TRIR, GET3, BEST2, HOOK2, RNASEH2A, PRDX2, RSRP1, DHDDS, LIN28A, LOX, FAM110D, ZNF593, CATSPER4, CNKSR1,
SH3BGRL3, CEP85, CD52, UBXN11, CRYBG2, ZNF683, ZNF682, ZNF90, LINC00663, ZNF506, ZNF737, ZNF608, ZNF93, ZNF253, ZNF493, ZNF738, ZNF708, ZNF714, ZNF430, ZNF85, CAMTA1, CELA3A, ZNF44, ZNF563, ZNF442,
SLC12A2-DT, ZNF20, ZNF625, ZNF433, ZNF763, ZNF788P, ZNF136, ZNF625-ZNF20, SLC12A2, ZNF878, ZNF700, ZNF844, TMEM50A, MIR302F, GAREM1, ZNF626, MIR1270, ZNF486, MEP1B, TTR, TRAPPC8, RNF125, B4GALT6, SLC25A52, RNF138,
ADGRE2, ZNF826P, AQP7P3, LOC642929, ZNF431, LOC440896, PGM5P2, FOXD4L6, ZNG1F, WBP11P1, ZNF69, ZNF439, NBPF3, ANKRD20A4P, SEMA6A, LINC00992, DSG1, DSG2, LOC100652770, DSC3, DSC2, DSC1, ASXL3, DSG3, DSG4,
SLC44A3, KLHL14, ZNF429, LINC00664, SNORD12, SNORD12B, SNORD12C, ZFAS1, DDX27, ZNFX1, STAU1, LOC729950, ZNF441, ZNF440, ZNF491, ZNF823, IMPG1, TRERNA1, C22orf42, ZNF14, SPATA2, ZNF100, LOC641367, RNF114, SLC9A8,
SLC25A33, ZNF676, PTGIS, ADNP, DPM1, KCNG1, MOCS3, CSE1L, WNT4, RUNX3, ZFP36L2, LINC01126, PEDS1, UBE2V1, PEDS1-UBE2V1, PCAT18, AQP4-AS1, AQP4, MIR378F, HNRNPR, HTR1D, RPL11, ID3, ELOA, ELOA-AS1,
E2F2, GALE, HMGCL, PITHD1, LYPLA2, FUCA1, CNR2, CLIC4, MDS2, KCTD1, PSMA8, SS18, MIR645, RIPOR3, LOC284009, CEBPB, ZNF436-AS1, ZNF436, TCEA3, ASAP3, KC6, BCAS4, PARD6B, B4GALT5, ADGRL3,
MIR320C2, ZNF43, CDCP1, CLEC3B, EXOSC7, NIPAL3, RCAN3AS, RCAN3, HRH4, IL22RA1, STPG1, IFNLR1, LOC284632, GRHL3, TMEM158, KCNB1, NFATC2, MIR3194, CDH2, CYP4F24P, LINC00494, ZNF521, ALPL, TAF4B, CHST9,
C1QC, C1QB, C1QA, MIR4684, EPHA8, TEX46, MIR4253, MIR3115, EPHB2, KDM1A, SRRM1, LUZP1, SRSF10, PNRC2, MYOM3, LINC01270, LGSN, RAP1GAP, PREX1, MIR5583-2, MIR5583-1, USP48, ZFP64, ATP9A, SALL4,
CABYR, KHDRBS2, SNAI1, IMPACT, PTPN1, ZNF208, THADA, OR10H3, LDLRAD2, OR10H2, CCDC178, PTPRG, HSPG2, CYP4F3, ZNF726, ARFGEF2, LINC00339, PHF3, PTP4A1, CYP4F8, OSBPL1A, NCMAP, RASAL3, GIPC1, PTGER1,
ZNF91, MIR548AC, LINC00298, HAVCR1P1, ATP13A1, GMIP, LPAR2, YJEFN3, CILP2, NDUFA13, TSSK6, PBX4, ANKRD29, NPC1, CDC42, CYP4F22, PGLYRP2, ZNF257, MIR1470, WIZ, AKAP8L, AKAP8, MIR4757, OSR1, PKN1,
ASF1B, ADGRL1, LOC100507373, EPHX3, BRD4, ZNF254, LRRC42, ZNF101, RMC1, TTC39C, ZNF675, ZNF681, RPSA2, LINC00954, TTC32, LAMA3, MIR924HG, ADGRE5, GIN1, PPIP5K2, NUDT12, GATAD2A, NOTCH3, DCAF15, RFX1,
APOB, PODNL1, LAPTM4A, INSL5, DYNLT5, MIER1, DNAI4, WFDC2, MACIR, CC2D1A, MIR3117, MAP4K4, RHOB, MIR181D, MIR23AHG, MIR181C, BRME1, NANOS3, MIR27A, MIR23A, MIR24-2, C19orf53, YJU2B, MRI1, GDF7,
LDAH, PAM, CASP14, ZSWIM4, SYS1-DBNDD2, TSSK1B, DBNDD2, SYS1, TP53TG5, PIGT, YTHDC2, PRKG1, DNASE2, SGIP1, SPATA31A6, MATN4, RBPJL, SDC4, DDX39A, SYDE1, HACL2, OR1I1, STX10, IER2, LYL1,
TRMT1, NACC1, PDE4B, HS1BP3, GADD45GIP1, RAD23A, GCDH, KLF1, SYCE2, FARSA, CALR, RTBDN, MAST1, TSLP, FER, STK4-DT, TOMM34, PABPC1L, YWHAB, CACNA1A, REEP5, DAND5, TMED7-TICAM2, TMED7, TICAM2,
FEM1C, SRP19, LINC01023, RIMS4, KCNK15, CCN5, KCNN2, SDC1, SLPI, EPB41L4A-AS2, SLC25A46, STARD4, DCP2, WFDC5, KCNS1, SNORA13, EPB41L4A-AS1, STK4, HEPH, MATN3, WFDC12, PI3, SEMG2, SEMG1, NREP-AS1,
PUM2, CCDC112, PGGT1B, TMEM232, LOC100289673, MAN2A1, EPB41L4A, MIR223, PJA2, CYP4F12, WDR36, NFIX, APC, FGF7P6, NREP, STARD4-AS1, TMPRSS9, EMBP1, ARL14EPL, VSIG4, FBXL17, AQP7P1, ATG12, CDO1, CAMK4,
LVRN, PTGER4P2-CDK2AP2P2, MSN, FAM27B, MCC, CELA3B, ANKRD36, WFDC3, DNTTIP1, UBE2C, NEURL2, ZSWIM1, SPATA25, TNNC2, WFDC10A, WFDC11, WFDC9, ZSWIM3, CTSA, PLTP, PCIF1, ACOT8, SNX21, WFDC13, WFDC10B,
ECE1, AP3S1, LOC100506801, ANKRD20A1, FAM74A4, WDR35, LINC01141, FAM43B, MUL1, CAMK2N1, PLA2G2F, KIAA1328, SLC35H1, CDH22, MMP9, CD40, HP1BP3, SH2D5, KIF17, PINK1, DDOST, OCSTAMP, ZNF334, ZNF663P, ELMO2,
MKRN7P, HYCC2, CNTNAP3B, SPINT4, EFNA5, SLC13A3, TP53RK, SLC2A10, PLA2G2D, OTUD3, PLA2G2E, PLA2G2A, PLA2G5, VWA5B1, UBXN10, PLA2G2C, EIF4G3, ZNF335, PADI4, RNF186, CDA, PADI6, RCC2, AKR7A2, KLHDC7A,
UBR4, HTR6, NBL1, TMCO4, IGSF21, SLC12A5, ACTL8, LBP, PADI1, TRIM36, SLC66A1, EMC1, AKR7A3, MRTO4, LOC100506730, MIR4695, ALDH4A1, TAS1R2, OSER1, OSER1-DT, JPH2, MICOS10, MICOS10-NBL1, R3HDML, PADI2,
NCOA5, ARHGEF10L, L3MBTL1, SGK2, SNORA71D, SNORA71C, SNHG17, SNORA71B, SNORA71A, SNORA71E, SNHG11, SNORA60, IFT52, GTSF1L, MYBL2, AKR7L, GDAP1L1, SRSF6, LINC01260, RALGAPB, FITM2, RAB9BP1, ADA, PKIG, MIR3646,
PAX7, TTPAL, SERINC3, HNF4A, MIR3616, COMMD10, CAPZB, PADI3, IFFO2, SPATA31A3, FAM74A3, ACTR3BP2, KIF1B, TOX2

Low copy number (462):
STOX2, GUCY2F, EHD2, FHOD3, FAH, TEK, NFATC1, PAN3-AS1, NNMT, SNX13, ROS1, DCBLD1, GOPC, FPGT, LRRIQ3, ERICH3, ENPP6, LOC646762, SLC5A1, SRBD1, PAN3, GOLGA6L5P, DNM1P41, HBG2, COL6A5,
TYW3, EVC2, UBE2Q2P16, ATXN10, POU6F2, MOXD1, PIK3C3, ZNF271P, ZNF24, ZNF396, INO80C, MIR4473, MIR3975, MIR187, C18ORF21, ACACA, TENM1, REXO6P, GALNT1, DTNA, TNNI3K, MAPRE2, FLT3, NOL4, PDE1A,
SLC39A6, ELP2, IDS, FATE1, MAGEA8, EOLA1, EOLA1-DT, CLVS1, CPA6, CRYZ, FPGT-TNNI3K, MAGEA4, MIR452, CNGA2, MIR4330, GPR50, VMA21, HMGB3, MTMR1, MTM1, IRF8, TMEM185A, EOLA2-DT, MIR2114, MAGEA10,
FMR1, FMR1-AS1, ZNF397, ZSCAN30, EOLA2, MAGEA11, MAGEA5P, LOC100533997, FMR1NB, SLITRK4, LOC440300, GOLGA2P7, LINC01310, GABRE, PASD1, CD99L2, LINC01242, SPANXB1, GPHN, MIR4474, UBE2NL, NHSL2, ASAP1, PRRG3, OR4F21,
MIR491, SOX3, LINC00632, CDR1, SPANXC, LDOC1, MAGEC2, SPANXN4, FAM3B, MOB1B, DEFA3, MIR4659B, MIR4659A, SNORD61, LOC100287015, MIR509-2, MIR509-3, MIR509-1, MIR510, MIR891B, MIR890, MIR891A, MIR888, MIR514B, MIR506,
MIR508, MIR507, MAGEC3, MIR548I4, SLITRK2, GS1-24F4.2, ADGRG4, MAP7D3, FHL1, CD40LG, HTATSF1, MIR934, BRS3, ARHGEF6, DEFA4, RIT2, AGPAT5, RBMX, GPR101, INTS6L, ZNF449, SMIM10L2A, MOCOS, RIPPLY1, MIR892A,
MIR892B, CDCA7L, DEFB1, SLC9A6, MMGT1, LINC00892, ZDHHC9, NXT2, KCNE5, BCL7A, PSMD10, PRPS1, DNAAF6, RBM41, FGF13, ZIC3, SRD5A1P1, ETDB, SDHAP1, TBC1D8B, RADX, PWWP3B, MIR505, CXorf66, MIR320D2,
MAGEC1, MIR514A3, MIR514A2, SPANXN3, SPANXN2, TRPC5OS, DEFA6, CT45A6, SASH3, RAB33A, XPNPEP2, UTP14A, SPANXN1, TEX13B, VSIG1, TSC22D3, FGF13-AS1, MIR504, CT55, SMIM10L2B, ZNF75D, CLDN2, RNF128, MORC4, TCEAL6,
GPRASP2, NXF4, BEX5, SPANXD, MIR4329, ALG13, CAMKMT, SAGE1, VGLL1, OR13H1, BCORL1, ENOX2, AIFM1, APLN, ZNF280C, SLC25A14, GPR119, RBMX2, XKR5, CACTIN, COL4A6, PIP5K1C, RTL8B, LINC00629, RTL8A,
SMIM10, RTL8C, PLAC1, PHF6, MIR542, MIR424, MIR503, MIR450A1, MIR450A2, MIR503HG, MIR450B, MIR20B, MIR19B2, MIR92A2, MIR106A, MIR18B, CCDC160, MIR363, TFDP3, USP26, GPC4, RAB40AL, CSTF2, NOX1, LINC00630,
TMSB15A, ARMCX5-GPRASP2, ARMCX5, GPRASP3, GPRASP1, XKRX, TCEAL4, TCEAL1, TCEAL3, ZMAT1, BTK, ARMCX1, RPL36A, ARMCX4, GLA, TIMM8A, RPL36A-HNRNPH2, HNRNPH2, TAF7L, SRPX2, AMOT, CAPN6, SERTM2, IGSF1, ARHGAP36,
SMARCA1, CFAP251, ACSL4, ESX1, LRRC19, ATG4A, NUP62CL, PABIR2, PABIR3, MOSPD1, HPRT1, HS6ST2-AS1, CENPI, TRMT2B, TMEM35A, BEX2, TCEAL9, TCEAL5, TMEM31, BEX3, TCEAL2, TCEAL7, RAB40A, ARMCX2, BEX4,
TCEAL8, MCF2, SYTL4, TNMD, TSPAN6, RTL9, CRIPTO3, DCX, TRPC5, PRR32, RAP2C, STK26, ELF4, MIR1264, SNORA35, MIR448, MIR1911, MIR1912, MIR1298, MIR764, IL13RA2, LUZP4, CYP2E1, DEFA10P, MORF4L2,
MORF4L2-AS1, BEX1, ARMCX3, ARMCX6, F9, PCDH19, TMSB15B, MIR514A1, SNORD96B, AMMECR1, MIR3612, KBTBD11, DCAF12L1, MBNL3, GOLGA6L9, RPS17, RPRD1A, H2BW2, SLC25A53, LOC286437, ZCCHC18, FAM199X, MIR876, PLAA, IFT74,
GPC3, DRP2, NXF5, PLP1, IFNK, C9orf72, LOC286083, LHFPL1, MOB3B, EQTN, LOC642423, TDRP, MIR873, CAAP1, NRK, SERPINA7, CLN8, MIR596, ARL13A, RAB9B, GLRA4, ATP11C, CHRDL1, CDKN2A-AS1, CT83,
AGTR2, SLC6A14, CT45A5, FRMD7, RBMXL3, PLS3, FARS2, SPOCK1, MID2, THOC2, TEX13A, NXF3, MIR3978, SH2D1A, MIR1277, HS6ST2, ACTRT1, WWC1, DEFA1B, DEFA1, DEFT1P, DEFT1P2, LOC100129520, DCAF12L2, ANGPT2,
IL13RA1, PGRMC1, SLC25A5, SLC25A5-AS1, ZCCHC12, RPL39, SNORA69, SOWAHD, NKAP, UPF3B, RNF113A, FIRRE, FBXO25, AFF2, TMEM164, TMEM255A, NKAPP1, ZBTB33, XIAP, LONRF3, RHOXF1, UBE2A, NDUFA1, STEEP1, MIR766,
ZNF596, MAMLD1, LAMP2, GABRA3, PAK3, NUTM2A, EIF5AL1, ATP1B4, DLGAP2, KLHL13, WDR44, NKRF, SEPTIN6, AKAP14, MLLT3, ARHGEF10, TBC1D3H, DOCK11, KIAA1210, CT47A5, CT47A4, CT47A7, GLUD2, CT47A12, CT47A11,
CT47A3, CT47A2, CT47A8, CT47A10, CT47A9, CT47B1, CT47A1, CT47A6, DNER, MIR548AN, CUL4B, SLC25A43

Gene set: 1321N1
Human astrocytoma cell line. (BRENDA Tissue and Enzyme Source Ontology, BTO_0003605)
